intracellular estrogen receptor signaling pathway
Mus musculus, miEAA, miRPathDB GO Biological process mature

microRNAs (13):
mmu-miR-135a-5p, mmu-miR-135b-5p, mmu-miR-23a-3p, mmu-miR-23b-3p, mmu-miR-34c-5p, mmu-miR-449a-5p, mmu-miR-449b, mmu-miR-449c-5p, mmu-miR-503-5p, mmu-miR-511-5p, mmu-miR-532-5p, mmu-miR-582-5p, mmu-miR-664-3p
